# pigmentation

Organism: Macaca mulatta
Source: Gene Ontology annotations
Aspect: biological process
Evidence codes: IBA biological aspect of ancestor; IEA electronic annotation

The accumulation of pigment in an organism, tissue or cell, either by increased deposition or by increased number of cells.

Genes annotated directly (4):
- HPS3 (HPS3 biogenesis of lysosomal organelles complex 2 subunit 1): involved in, IBA
- LYST (lysosomal trafficking regulator): involved in, IEA; IBA
- MLPH (melanophilin): involved in, IBA
- TYR (tyrosinase): involved in, IBA

Genes annotated directly: involved in, IEA (5):
BLOC1S3 KIT SNAI2 BCL2 CD63

Further genes annotated to more specific terms (40):
OR51E2, HPS1, SLC45A2, POMC, ATP6AP2, AP1M1, TYRP1, RAB17, BLOC1S6, HPS5, RAB1A, DCT, KIF13A, RAB11A, OPN3, AP3D1, PIKFYVE, HPS4, BACE2, VPS33A, GPR143, MITF, MREG, ADAMTS20, MFSD12,
BLOC1S4, LRMDA, APOE, RAB38, EDNRB, RAB11B, AP1G1, RAB32, AP3B1, EDNRA, CITED1, ENPP1, ANKRD27, OCA2, PMEL

Identifier: GO:0043473
Parent terms: is a biological_process
Child terms with annotated genes: cellular pigmentation (29); pigment metabolic process involved in pigmentation (1); pigment accumulation (10); developmental pigmentation (27)
